Organism: Sus scrofa
Source: miEAA, miRBase Seed family mature

microRNAs (1):
ssc-miR-199a-3p

microRNA set: CAGUAGU
